Organism: Sus scrofa
Source: Gene Ontology annotations
Aspect: biological process
Evidence codes: IEA electronic annotation

Genes annotated directly: involved in, IEA (4):
ATM, NIPBL, SFRP1, SFRP2

GO term: cellular response to X-ray
Any process that results in a change in state or activity of a cell (in terms of movement, secretion, enzyme production, gene expression, etc.) as a result of X-ray radiation. An X-ray is a form of electromagnetic radiation with a wavelength in the range of 10 nanometers to 100 picometers (corresponding to frequencies in the range 30 PHz to 3 EHz).
Identifier: GO:0071481
Synonyms: cellular response to X-ray radiation stimulus
Parent terms: is a response to X-ray; is a cellular response to ionizing radiation
